intrinsic apoptotic signaling pathway by p53 class mediator
Rattus norvegicus, Gene Ontology annotations

The series of molecular signals in which an intracellular signal is conveyed to trigger the apoptotic death of a cell. The pathway is induced by the cell cycle regulator phosphoprotein p53, or an equivalent protein, and ends when the execution phase of apoptosis is triggered.

Identifier: GO:0072332
Synonyms: intrinsic apoptotic signaling pathway by signal transduction by p53 class mediator
Parent terms: is a signal transduction by p53 class mediator; is a intrinsic apoptotic signaling pathway
Child terms with annotated genes: intrinsic apoptotic signaling pathway in response to DNA damage by p53 class mediator (30)
Aspect: biological process
Evidence codes: IBA biological aspect of ancestor; IEA electronic annotation; ISO sequence orthology; ISS sequence or structural similarity

Genes annotated directly (7):
- Bok (BCL2 family apoptosis regulator BOK): involved in, IEA; ISO
- Ddx5 (DEAD-box helicase 5): involved in, IEA; ISO
- Fhit (fragile histidine triad diadenosine triphosphatase): involved in, ISS; IBA; ISO
- Jmy (junction mediating and regulatory protein, p53 cofactor): acts upstream of or within, ISO | involved in, IBA
- Pycard (PYD and CARD domain containing): involved in, IEA; ISO
- Tp53 (tumor protein p53): acts upstream of or within, ISO | involved in, ISO
- Tp53bp2 (tumor protein p53 binding protein, 2): involved in, IBA; ISO

Genes annotated directly: involved in, ISO (6):
- Mybbp1a (MYB binding protein 1a)
- Pdk2 (pyruvate dehydrogenase kinase 2)
- Pmaip1 (phorbol-12-myristate-13-acetate-induced protein 1)
- Ppp1r13b (protein phosphatase 1, regulatory subunit 13B)
- Rrp8 (ribosomal RNA processing 8)
- Zfp385b (zinc finger protein 385B)

Genes annotated directly: involved in, ISS; ISO (5):
Pou4f1 Hint1 Stk11 Pou4f2 Casp6

Genes annotated directly: acts upstream of or within, ISO (9):
- Bax (BCL2 associated X, apoptosis regulator)
- E2f1 (E2F transcription factor 1)
- E2f2 (E2F transcription factor 2)
- Eda2r (ectodysplasin A2 receptor)
- Ercc2 (ERCC excision repair 2, TFIIH core complex helicase subunit)
- Perp (p53 apoptosis effector related to PMP22)
- Pml (PML nuclear body scaffold)
- Shisa5 (shisa family member 5)
- Wwox (WW domain-containing oxidoreductase)

Further genes annotated to more specific terms (25):
- Hipk1 (homeodomain interacting protein kinase 1)
- Cdip1 (cell death-inducing p53 target 1)
- Sirt1 (sirtuin 1)
- Brca2 (BRCA2, DNA repair associated)
- Hipk2 (homeodomain interacting protein kinase 2)
- Bbc3 (Bcl-2 binding component 3)
- Aen (apoptosis enhancing nuclease)
- Topors (TOP1 binding arginine/serine rich protein, E3 ubiquitin ligase)
- Tp63 (tumor protein p63)
- Atad5 (ATPase family, AAA domain containing 5)
- Dyrk2 (dual specificity tyrosine phosphorylation regulated kinase 2)
- Phlda3 (pleckstrin homology-like domain, family A, member 3)
- Ppp2r5c (protein phosphatase 2, regulatory subunit B', gamma)
- Tp73 (tumor protein p73)
- Chek2 (checkpoint kinase 2)
- Ddit4 (DNA-damage-inducible transcript 4)
- Tmem109 (transmembrane protein 109)
- Usp28 (ubiquitin specific peptidase 28)
- Ep300 (EP300 lysine acetyltransferase)
- Msh2 (mutS homolog 2)
- Bag6 (BAG cochaperone 6)
- Bcl3 (BCL3, transcription coactivator)
- Rps27l (ribosomal protein S27-like)
- Cdkn1a (cyclin-dependent kinase inhibitor 1A)
- Snw1 (SNW domain containing 1)
